# USF2 (upstream transcription factor 2, c-fos interacting)

Organism: Homo sapiens
Source: ChEA3 tissue library, cervix
Content: genes co-expressed with the factor in samples of this tissue

Co-expressed genes (300):
RBM42, FKBP8, TLE5, MIF, RAB11B, SCYL1, CLPTM1, ARF1, CCDC102A, U2AF2, HSPB1, WBP2, CCDC124, SCAND1, PCGF2, COPE, SLC25A6, GET3, ATP6V0C, RPL8, PTBP1, NR1H2, CDC34, GRINA, AC112497.1,
PEX14, SDF4, CDR2L, KHSRP, BBLN, PLPPR2, DDX54, ZNF777, NOC4L, SCAF1, PEMT, PFN1, CYB5R3, MLF2, ARHGDIA, RAB35, LMAN2, TAF6, LY6E, UBE2M, UBTF, TRIP10, SPATC1L, CAPNS1, IDH3G,
CSNK1G2, TMEM109, G6PD, RAB5C, MRPS34, SGTA, TEAD4, ZNF628, SF3B4, RNF187, ANXA11, VPS37C, RTL8A, BORCS6, NR2F6, LHPP, VEGFB, RNF44, TUFM, SOX18, FSCN1, SART1, HSPBP1, SUPT5H, MAP1S,
SIX2, INO80B, SMARCB1, CLTB, MBD6, GADD45GIP1, TESK1, EMC6, PAK4, TWF2, ECHS1, THAP4, MEN1, MRPL54, SH2B2, SF3A2, IMPDH1, RANBP3, ATN1, NMT1, IQSEC2, YIPF2, POLR2E, SNRNP70, ALKBH7,
TMUB1, PRR12, MRPL4, PTPN23, RHBDD2, ORAI1, NHLH1, FKBP2, WBP11, HOXC13, SF3A1, KLHDC3, MED25, SSNA1, POLR2L, CPTP, CARM1, TRIM26, ITPKA, FURIN, TTLL12, RP13-128O4.3, CCDC107, SOX12, POMGNT2,
MRPL12, ZNF358, PRCC, CDIP1, FLOT2, DOHH, OTX1, BICRA, MYDGF, GJD3, ZYX, B4GALT2, BSG, ZNF296, INO80E, RING1, DNAAF5, CCNP, RARG, SAC3D1, UBL7, SAMD1, TSR3, XAB2, PFDN6,
PTMS, TLX3, C19orf53, DRD4, PIK3R2, PRKCSH, ZIC2, HECTD3, MRPL34, NRGN, HPCAL1, PPDPF, TRIR, ENDOG, ZNF865, BAG6, CHERP, TCF3, DDA1, PIP5K1C, ATP5MF-PTCD1, B4GALT3, MRPL28, FAM174C, SDF2L1,
HNRNPUL1, SF3B2, RNF126, FBXL14, OAZ1, JOSD2, SEPTIN9, ELK1, POLDIP3, MOB2, EMD, MRPL41, CCNO, ENTREP3, MRPS12, RTL8C, ZNF579, FAM171A2, SRM, PPP4C, CLTA, AKT1S1, GPX4, NACC1, MINK1,
GRIN2D, NICOL1, EFNA2, CTU1, C6orf136, PRPF19, PPP5C, TRADD, RTN4R, NFKBIL1, ZNF428, ZNF524, FBRSL1, ZNF653, WIPI2, BTBD2, PHF23, CDKN2A, TRAPPC1, PIERCE1, MRPL23, ARL8A, MRPL43, LAGE3, FZD2,
SAP25, SRRT, RP11-80H5.5, CDC37, ABCD1, RPL36, ECSIT, UBQLN4, ZNF768, LYPD3, HMG20B, SPR, NELFB, MAP3K10, PTOV1, ARF5, KEAP1, RAVER1, SLC25A22, CTDNEP1, PDXP, TMED1, HDGF, CRTC2, TAGLN2,
RRAS, TAB1, CNOT3, CLPP, STRN4, SH3GL1, FOXO6, ITPA, BCL9, CFL1, RAB40C, SMARCA4, INAFM1, EXOSC4, RPS11, HEY2, PRELID1, CCDC86, EDF1, MCAT, UBXN6, ALG3, GSK3A, TMEM160, RAB3IL1,
PNKD, AC068134.10, FAM222B, MDH2, MRPS26, CYBA, NDUFB10, PES1, UBL4A, CCER2, ADAMTSL5, ZNF787, TRAF7, CAMSAP3, BCL7B, KLF16, BARX1, CUTA, SLC2A4RG, MZT2B, ZNF385A, TMCC2, CDC42EP1, AC005077.14, AC006011.4
